# Intellectual Developmental Disorder with Dysmorphic Facies, Seizures, and Distal Limb Anomalies

Organism: Homo sapiens
Source: Rat Genome Database disease ontology annotations
Evidence codes: IAGP association of genotype and phenotype

An autosomal recessive severe multisystem disorder characterized by poor overall growth, developmental delay, early-onset seizures, intellectual disability, and dysmorphic features. (OMIM)

Genes annotated directly (1):
- OTUD6B (OTU deubiquitinase 6B): IAGP from ClinVar; IAGP from OMIM; IAGP from ClinVar PMID:25741868; 1 more

Identifier: DOID:9000505
Synonyms: IDDFSDA; OTUD6B-related condition; OTUD6B-RELATED DISORDERS
Parent terms: is a intellectual disability; is a epilepsy; is a Facies; is a Congenital Limb Deformities; is a Craniofacial Abnormalities
